# TG(20:2n6/20:4(5Z,8Z,11Z,14Z)/22:4(7Z,10Z,13Z,16Z))

Organism: Homo sapiens
Source: Harmonizome dataset HMDB Metabolites of Enzymes
Set type: metabolite
Association: protein-metabolite associations by manual literature curation
Measurement: association by literature curation

Genes (34):
APOA1 APOA4 APOA5 APOB APOC3 APOE CD36 CEL CES1 CETP CPT1A CPT1B CPT2 DGAT1 DGAT2 LIPA LIPC LIPE LIPF LIPG LPL MGLL MOGAT1 MOGAT2 MOGAT3
MTTP P4HB PLB1 PNLIP PNLIPRP1 PNLIPRP2 PNPLA3 PNPLA4 SLC27A1

Link: http://www.hmdb.ca/metabolites/HMDB53515
